GO term: transcription regulator inhibitor activity
Species: Sus scrofa
Database: Gene Ontology annotations
Description: A molecular function regulator that inhibits the activity of a transcription regulator via direct binding and/or post-translational modification.
Identifier: GO:0140416
Parent terms: is a molecular function inhibitor activity
Aspect: molecular function
Evidence codes: IBA biological aspect of ancestor; IEA electronic annotation

Genes annotated directly (3):
- PIAS2 (protein inhibitor of activated STAT 2): enables, IBA
- PIAS3 (protein inhibitor of activated STAT 3): enables, IBA
- PIAS4 (protein inhibitor of activated STAT 4): enables, IBA

Genes annotated directly: enables, IEA (27):
- ANXA4 (annexin A4)
- CFP (complement factor properdin)
- CTNNBIP1 (catenin beta interacting protein 1)
- DACT1 (dishevelled binding antagonist of beta catenin 1)
- DAXX (death domain associated protein)
- DNAJB1 (DnaJ heat shock protein family (Hsp40) member B1)
- HES6 (hes family bHLH transcription factor 6)
- HEXIM1 (HEXIM P-TEFb complex subunit 1)
- ID1 (inhibitor of DNA binding 1)
- ID2 (inhibitor of DNA binding 2)
- ID3 (inhibitor of DNA binding 3)
- ID4 (inhibitor of DNA binding 4)
- KEAP1 (kelch like ECH associated protein 1)
- LEF1 (lymphoid enhancer binding factor 1)
- LYAR (Ly1 antibody reactive)
- NCOA2 (nuclear receptor coactivator 2)
- NFKBIA (NFKB inhibitor alpha)
- NKX3-1 (NK3 homeobox 1)
- NR0B2 (nuclear receptor subfamily 0 group B member 2)
- PKD1 (polycystin 1, transient receptor potential channel interacting)
- PURA (purine rich element binding protein A)
- SIN3A (SIN3 transcription regulator family member A)
- SRI (sorcin)
- TAF3 (TATA-box binding protein associated factor 3)
- TCF23 (transcription factor 23)
- TRIB1 (tribbles pseudokinase 1)
- ZNF451 (zinc finger protein 451)

Genes annotated directly: enables, IBA; IEA (6):
NFKBIL1, PIAS1, SMAD6, SMAD7, SNIP1, TSC22D3
